ubiquitin-like protein ligase activity
Caenorhabditis elegans, Gene Ontology annotations

Catalysis of the transfer of a ubiquitin-like protein (ULP) to a substrate protein via the reaction X-ULP + S = X + S-ULP, where X is either an E2 or E3 enzyme, the X-ULP linkage is a thioester bond, and the S-ULP linkage is an isopeptide bond between the C-terminal glycine of ULP and the epsilon-amino group of lysine residues in the substrate.

Identifier: GO:0061659
Synonyms: small conjugating protein ligase activity
Parent terms: is a ubiquitin-like protein transferase activity
Child terms with annotated genes: Atg8-family ligase activity (2); ubiquitin protein ligase activity (112); NEDD8 ligase activity (1); SUMO ligase activity (3); UFM1 ligase activity (1)
Aspect: molecular function
Evidence codes: IDA direct assay

Complexes and other annotated entities (1):
- CBC-fem-1 Ubiquitin Ligase complex: enables, IDA PMID:8824590

Further genes annotated to more specific terms (118):
apc-10 apc-11 arc-1 ari-1.1 ari-1.2 ari-1.3 ari-1.4 ari-2 atg-5 brap-2 brc-1 brd-1 C01G6.4 C02B8.6 C06A5.8 C10E2.2 C14B1.3 C17H11.6 C18B12.4 C26B9.6 C34F6.7 C36B1.9 C45G7.4 C55A6.1 cyn-4
din-1 ebax-1 eel-1 etc-1 F10D7.5 F10G7.10 F40G9.17 F56D2.2 F56D2.5 gei-17 gid-2 glo-4 grif-1 H05L14.2 H10E21.5 hecd-1 hecw-1 herc-1 hrdl-1 kcmf-1 lep-2 lgg-3 madd-2 marc-3 marc-4
marc-5 marc-6 mgrn-1 mib-1 mig-32 miz-1 nhl-1 nhl-2 nhl-3 ntl-4 oxi-1 par-2 pdr-1 peli-1 plr-1 pqn-87 prp-19 prx-10 prx-2 R05G6.4 rbpl-1 rbx-1 rbx-2 rfp-1 rle-1
rnf-1 rnf-113 rnf-121 rnf-126 rnf-145 rnf-5 rpm-1 sel-11 siah-1 sli-1 spat-3 T01G5.7 T02C1.2 T05A12.4 T20F5.6 T20F5.7 T22C1.1 tag-314 tam-1 toe-4 trim-21 trul-1 ubr-1 ubr-4 ubr-5
ufd-2 ufl-1 wwp-1 Y105E8A.14 Y38F1A.2 Y48G1C.12 Y49F6B.9 Y53G8AR.5 Y54E10A.11 Y57A10A.31 Y71F9AL.10 Y71H2AM.3 Y92H12A.2 ZC13.1 ZK1248.11 ZK993.2 ZK993.5 znf-598
